Organism: Homo sapiens
Source: Harmonizome dataset GDSC Cell Line Gene Expression Profiles
Set type: cell line
Association: gene-cell line associations by differential expression of gene across cell lines
Measurement: gene expression by microarray

High expression (236):
OTC, CLDN15, DEFA5, KCNQ1, PLCB3, MLXIPL, PGGHG, POLR1D, NR1I2, DEFA6, PCK1, SNTG1, CES2, ESRRA, SI, ALDOB, GIPC2, SLC39A4, GPR35, NOX1, UNC93A, LETMD1, BCL2L14, CDX1, CELP,
MEP1A, MYO1A, ANGEL1, ANXA13, CRYL1, XPNPEP2, DAZAP2, DKK4, CKMT2, CEL, OSBPL2, HBA2, GTPBP6, BTNL3, HBA1, SLC35A3, CDHR1, TM4SF4, RNF123, ERN2, TM9SF3, PLEKHJ1, FBXL6, GRTP1, TNFRSF25,
DLEU1, UCKL1, IFT88, STARD13, EPHB2, HDHD3, SLC5A1, SLC7A9, DENND4C, MLEC, GPD1, ACADS, MUC3B, MRPS31, EPHB3, AKAP1, SNHG3, GUCY2C, CYP2B6, ZBTB7A, ING1, ACSL6, PEBP1, TUBAL3, ATP7B,
CUL4A, ETV4, ARHGEF10L, ZNF506, IL22RA1, SLC6A20, SERPINA4, VPS37C, TM4SF5, DELE1, N4BP2L2, RNF43, ARSL, SLC3A1, MGAT4B, UFM1, TBC1D4, RBM19, EPS8L3, HIGD2A, ZDHHC11, MNX1, FASTKD1, NR0B2, DPEP1,
UPF3A, MIA2, CDH17, KHK, CABP1, IHH, MTRF1, RPIA, HEPH, GK, EVPL, NSUN5P1, MPHOSPH8, RAB20, SLC26A3, ALDH4A1, FANCF, CLDN3, FABP1, MYO15B, RRBP1, OLFM4, PLS1, ACF, TM4SF20,
LGALS2, USH1C, SLC67A1, APOBEC1, ASB13, LGALS4, MGAT5, DGKZ, OTULINL, CDHR5, CDHR2, FUT6, KLK1, CYP3A5, SLC11A2, CYC1, VDR, COQ8A, DOCK6, GPX2, ZBTB3, CDK10, ZFC3H1, SACK1E, PLEKHG6,
SLC26A6, CHCHD7, CDK8, NSUN5P2, SPR, SEMA4G, MUC13, CA4, DYNC2LI1, ADH6, PHKA2, NAT8B, FAAH, NUDT15, AVPR1B, BDH1, LRP4, DBNDD2, DNAAF11, ETS2, HNF1A, LRRC19, SUCLG1, CYP4F2, NAALADL1,
TST, APOA2, HOXB9, DCAF11, GPD1L, AADAC, TEP1, SLC35D2, METTL3, ECSIT, MAOA, MTMR11, PRR15L, CYP4F12, MYO1D, IGBP1, CFTR, EEF1D, SLC16A10, MRPS35, VIPR1, MIPEP, GUCA2A, MLXIP, LRCH1,
CYP2B7P, GPA33, TFF3, CDX2, PRR13, QARS, PIP5K1B, SPINK4, MYL7, NEK3, KIF5B, ADCY6, RNF44, BIN1, CYP2C9, ENTR1, AKR7A3, CLCN2, NFS1, EPHB4, ASCL2, RBCK1, ACAD10, STK24, CHPT1,
TRAF5, ABCB1, TASP1, SCAP, HAAO, SNX5, KRT20, GZMB, TSPAN8, RPS9, SERPINB6

Low expression (188):
FLNA LRRC40 CARD8 TRPC1 COPS4 TP53BP1 TRPC5 TWSG1 RAB8B NAGK MYO5A CSNK1G1 POU6F1 MTERF1 SEPTIN7 AKR1B1 CLIP4 PCDHGB5 CCDC88A RORA ALB NXPE3 TIPIN DPYD CENPE
LMO4 BICD1 RDX SS18 DUT PARP6 VAMP7 CYP1A2 VBP1 TSPAN4 SLC25A12 TCP11L1 MTMR7 PRPS1 CTSV ERG TRIP4 UBFD1 TUBB GTF2A2 PAFAH1B2 MORF4L1 OLR1 KIF23 PKN1
PNMA1 COCH TRIB2 CBX1 NUS1P3 TIAM1 PGGT1B SAP30BP MNS1 SLC25A17 BMAL2 RAD51C ATRN EID1 TRIM45 MECP2 RAVER2 DCTN6 PDPN EXOC5 RPS6KC1 MSH6 MAPK1 MAPK8IP2 DIRAS3
HMGN3 CUL4B PJA2 HCFC2 SPART CDON POMT2 ARHGAP25 SRP19 IGSF6 PAK3 NEUROD4 NXN SYCP2 ORC2 MFAP1 CD300A BBS4 CDK14 SLC2A6 ATRNL1 LGALS1 SLC2A4RG CNR2 PPT1
ABI3BP BBS9 PADI4 FMR1 GNE HLTF MIS12 ATXN10 UROD TSKS LAMP2 RFC5 MOSPD1 PHTF2 VPS37A SAE1 YWHAH BAGE CHFR RBX1 MAP3K2 UBE2L3 DTWD1 SNAPC5 TMF1
PRO2964 FN3KRP GJA1 SSBP2 HTATSF1 BMP8B SRP14 SCPEP1 SCN1B BCAS2 DUSP4 KANK2 RRAD CHST8 BBS10 PER3 KIF1A CCP110 EPB41L4A TPST1 DLL3 SULF1 SLC25A40 WDR44 KLHL20
APOD TMED7 CRELD2 ESS2 MT1F DRG1 SNU13 PKD2L2 SH3GLB1 COMMD4 H2AZ1 ELAC1 SLC23A2 STIMATE FOXF2 SACS IMPACT EXOSC9 EPHA5 PIAS3 GJC1 SLC9A6 RPL39L BNIP3L CNTRL
LCT VPS45 OR6A2 MCC KCND3 ATP8A1 PRKAR1A PLSCR3 SYNE1 XRCC6 FAM234B RNF115 SPAG16

Gene set: SW1463
